# glycolipid biosynthetic process

Organism: Xenopus tropicalis
Source: Gene Ontology annotations
Aspect: biological process
Evidence codes: IBA biological aspect of ancestor; IEA electronic annotation

The chemical reactions and pathways resulting in the formation of glycolipid, a class of 1,2-di-O-acylglycerols joined at oxygen 3 by a glycosidic linkage to a carbohydrate part (usually a mono-, di- or tri-saccharide).

Genes annotated directly (3):
- sccpdh (saccharopine dehydrogenase (putative)): involved in, IBA
- st3gal4 (ST3 beta-galactoside alpha-2,3-sialyltransferase 4): involved in, IBA
- st3gal6 (ST3 beta-galactoside alpha-2,3-sialyltransferase 6): involved in, IBA

Genes annotated directly: acts upstream of or within, IEA (10):
gal3st4.3 gal3st4.5 gal3st3 gal3st4.4 ugt8 gal3st4.2 gal3st4 gal3st4.6 gal3st2 gal3st1

Further genes annotated to more specific terms (41):
pign, piga, pigf, pgap1, st6galnac5, slc30a5, st6galnac3, mppe1, pgap3, pigg, pigp, pigq, pigc, st6galnac6, b4galnt1, pgap2, pigx, dpm1, st8sia1, st3gal8, arv1, st3gal2, dpm2, pigs, ugcg,
pigo, b4galt6, pigy, pgap4, pigv, pigl, pigm, pigu, pigk, pigb, st3gal1, a4galt, pigw, pigz, pigh, st6galnac4

Identifier: GO:0009247
Synonyms: glycolipid anabolism; glycolipid biosynthesis; glycolipid formation; glycolipid synthesis
Parent terms: is a glycolipid metabolic process; is a lipid biosynthetic process; is a carbohydrate derivative biosynthetic process
Child terms with annotated genes: GPI anchor biosynthetic process (28); glycosphingolipid biosynthetic process (14); galactolipid biosynthetic process (2); dolichol phosphate mannose biosynthetic process (1)
